Set: recycling endosome membrane
Species: Homo sapiens
Database: Harmonizome dataset GO Cellular Component Annotations 2015
Description: The lipid bilayer surrounding a recycling endosome. (Gene Ontology, GO_0055038)
Link: http://amigo.geneontology.org/amigo/term/GO:0055038
Set type: cellular component

Genes (39):
ACAP1 ARF6 ATP11B CLIP3 EHD1 EHD2 EHD3 EHD4 LAMP5 MICALL1 NDRG1 PACSIN2 PLEKHB2 RAB10 RAB11A RAB11B RAB11FIP2 RAB11FIP3 RAB11FIP4 RAB11FIP5 RAB12 RAB13 RAB17 RAB8A RAP2A
RAP2B RAP2C RFFL SCAMP1 SCAMP2 SCAMP5 SLC26A7 SLC39A4 SLC9A6 SLC9A7 SYT5 WASHC1 ZDHHC2 ZFYVE27
